# positive regulation of necroptotic process

Organism: Bos taurus
Source: Gene Ontology annotations
Aspect: biological process
Evidence codes: IEA electronic annotation; ISS sequence or structural similarity

Any process that increases the rate, frequency or extent of a necroptotic process, a necrotic cell death process that results from the activation of endogenous cellular processes, such as signaling involving death domain receptors or Toll-like receptors.

Genes annotated directly (4):
- RIPK3 (receptor interacting serine/threonine kinase 3): involved in, IEA
- RIPK1 (receptor interacting serine/threonine kinase 1): involved in, IEA
- CASP6 (caspase 6): involved in, ISS
- PARP1 (poly(ADP-ribose) polymerase 1): involved in, ISS

Identifier: GO:0060545
Parent terms: is a regulation of necroptotic process; is a positive regulation of programmed necrotic cell death
Regulates: positively regulates necroptotic process
